# Heart Failure

Organism: Homo sapiens
Source: Harmonizome dataset CTD Gene-Disease Associations
Set type: disease
Association: gene-disease associations by manual literature curation
Measurement: association by literature curation

Genes (2993):
ADRA2C, SERPINB6, VWF, ITGB1, NRIP1, IL1B, SOD2, SOD3, SOD1, NOX1, NOX4, TNF, TUBB, EDN1, PLAT, OLR1, NPPA, HTR2B, ACE, CYBB, HSPB1, HMOX1, MSTN, GSK3B, NOS2,
NOS3, IFNG, GATM, NRG1, TP53, VEGFA, MAP2K7, ATP2A1, ATP2A2, ATP1A3, RAC1, PTGS2, PTGS1, AVP, CRP, INS, CXCL2, AVPR2, REN, CAT, FBLN5, UCN2, PRL, EPHX2, HIF1A,
GHRL, CCN2, PPP1R1A, SERPINE1, TNNT2, ADIPOQ, PPARGC1A, XDH, NPPB, NPR1, NR3C2, ALB, AGTR1, POMC, APCS, TNFRSF1A, AGT, PIK3CG, IL6, GDF15, SLC9A1, CS, PTH, PDPK1, CSF2,
CSF3, GCG, ADRB1, ADRB3, GPX4, CASP3, MAPK1, MAPK3, CCL2, ABCB1, BAX, TGFB1, BCL2, FOS, AKT1, FASLG, RELA, KCNH2, ADRB2, CYP3A4, FAS, CXCL8, BCL2L1, VCAM1, JUN,
EGR1, CASP8, IL10, CASP9, IGF1, CASP7, SLC22A2, ICAM1, NFKB1, LEP, CLU, DDIT3, EPO, ABCC2, SLC22A1, EDNRA, SPP1, FN1, CDKN1A, PARP1, NFKBIA, TIMP1, G6PD, CYCS, COL1A1,
GSTP1, MMP2, MYC, APOE, MMP9, TNFSF10, MPO, CDKN1B, NCF1, NR3C1, ABCB11, PPARG, MAPK14, MYH7, IL4, CYP1A2, APP, BIRC5, MAPK8, EGFR, VIM, STAT3, CYBA, MCL1, ABCC1,
PPARA, HSPA5, PCNA, ABCC3, CTNNB1, FGF2, NPY, CYP2D6, THBS1, NOS1, NUPR1, GADD45A, ABCG2, CCND1, BDNF, TAGLN, CALCA, CYP2C9, GSTM1, COL3A1, TGFB2, CYP1A1, ATF3, XIAP, ACTA2,
DUSP1, BAD, F3, IL1A, TLR4, CYP3A5, GJA1, CALR, CASP6, CDK2, S100A8, CPT1A, EDNRB, CAV1, CD44, UCP2, S100A9, BIRC3, CXCL1, CFLAR, ERBB2, GPX1, NR1I2, ATP1A1, ATF4,
RB1, BID, CYP2C8, ALDH1A1, MDM2, PTEN, IL5, NFE2L2, APOB, AGTR2, FASN, BCL2L11, LPL, ACO2, PRKCA, CCL5, POR, SLC22A5, CCND3, MAP2K1, ID2, GNAS, EGF, BAK1, EIF4EBP1,
MAOA, H2AX, CREB1, TNFRSF10B, PRKCD, CXCL10, GFAP, NGF, ABCC4, PRKCE, CD14, IGF1R, CTSL, IL18, TOP2A, RPS6KB1, STAT1, SCD, ALDH2, CP, SLC22A3, CEBPB, PLAU, IL2, ODC1,
CCL3, MBP, STAR, PPP1R15A, CD36, MYH6, GCLC, WIPI1, PRKCB, HSPD1, CCNB1, TIMP2, MMP3, MTOR, CDK1, TH, PTK2, ADM, COL1A2, POSTN, COL4A1, IL12B, NQO1, LHB, IGFBP5,
FABP1, PPP2CA, ASNS, NPHS1, MKI67, F2, PDGFRB, CYP1B1, TGFBR2, MT1A, TPI1, ASS1, IL1RN, HMGCR, KDR, SLC2A3, PKM, TK1, DRD1, HSPA1A, CDH1, AKT2, FOSL1, APEX1, FOXO3,
SRC, CKB, FKBP1B, G0S2, FOXO1, NR0B2, SLC29A1, E2F1, ALDOA, CYP2E1, BIRC2, SPARC, MAPK9, MGP, TYMP, HSPA8, CITED2, MGMT, CCNA2, MMP1, CDC42, IRS1, TYMS, CYP2B6, NRP1,
SLC22A4, JUNB, CASP2, NR4A1, IGFBP3, THY1, BNIP3, DDIT4, RYR2, ANGPT2, TAC1, HMGB1, PENK, STMN1, LDLR, SQSTM1, PECAM1, SLC22A8, BDKRB2, AIFM1, HSP90AA1, ANXA2, BBC3, TFRC, CCNE1,
BMP4, SGK1, IKBKB, GUCY1B1, DEPP1, XBP1, SLC2A1, IL12A, CCNG1, LCN2, HGF, GNAI2, ATP5F1A, RRM2, PPARD, EMP3, KLK1, B2M, SERPINH1, GSR, GPT, ANXA1, NCF2, SPON1, COL18A1,
GATA4, SCNN1A, RGS4, MAP3K5, SLC2A4, GPX3, FST, RGS2, PLA2G4A, TFPI, GLUL, AQP2, TIMP3, ADRA1B, DES, SOCS3, HRAS, FLT1, S100A11, CXCL12, IFITM1, FKBP5, ANXA3, TNC, UNG,
HERPUD1, CASP1, PLA2G2A, ABCB4, SPHK1, CYP11B2, CXCR4, CAPN2, CCND2, SMAD2, IGFBP4, SLC22A7, NR1I3, HMGB2, MAP2K2, GSN, GADD45G, BTG2, HMGCS1, SP1, DRD2, EPHX1, ATF2, CDK4, RAF1,
CYP2C19, CD40LG, C3, HBEGF, UBE2C, NAMPT, BDKRB1, ABCA1, LMNA, PDGFB, ACADM, EIF2AK3, RBPMS, CTSD, HSPE1, MAP1LC3B, CD74, CDKN1C, UGT1A1, CXCL9, FABP3, SREBF1, UCP3, TNFRSF11B, F2R,
TUBB3, GPX2, SERPINB2, LTBR, RAMP1, CRYAB, LY6E, GOT2, HMGCS2, MUC1, KNG1, LYN, COL6A3, SCNN1B, TGFA, ANXA5, FDFT1, DIABLO, STC2, UCP1, CFTR, TXNRD1, S100A6, GAPDH, SLC6A4,
PDE4B, GH1, KLF6, TJP1, TCF7L2, BECN1, CREM, TRAF2, PRNP, G6PC1, ABL1, SLC20A1, FOSL2, GAS6, ATM, SDC2, VCAN, TFAP2A, KRT8, JUND, CCNB2, PIK3R1, THBD, SERPINA3, CKM,
LSS, GDPD3, PPP1R2, MSMO1, CALB1, SLC30A1, LBP, BRCA1, MARCKS, VDAC1, CD38, AOX1, VDR, ANGPT1, DCN, GAP43, NDRG1, DLAT, RAD51, FSHB, GEM, ASAH1, S100P, DNAJB1, INHBA,
GSTA2, GCH1, OXT, TRIM2, HSD11B2, APAF1, SMAD3, CACNA1C, NFKB2, TCF4, CHAC1, ALAS1, MMP13, CDKN2A, AXL, KRT18, NOL3, GCLM, ILK, CASP12, PDIA3, VLDLR, PRKCI, RELB, FBXO32,
ANXA4, MAP2K3, HOMER1, CHUK, SLC22A6, TPM1, TRIB3, AHR, SMAD7, KCND2, HSPA1L, CTSB, APOA1, SULT1A1, IRF9, CEBPA, MAPT, IGFBP2, GSTM3, CHEK1, SLC2A2, FADS1, ARC, ACHE, SLC3A2,
NFKBIB, FYN, TMSB4X, ACTB, SPTAN1, IER3, HNF4A, MME, DNMT1, CCN1, BTG1, LIF, KLF4, SCARB1, ACAA2, TMPO, CREBBP, COMT, ESR1, FHL1, TUBA4A, CDC25A, ITGAL, SCNN1G, SMTN,
LPIN1, ELF3, ITPR1, GATA3, HSPA9, INHBE, SAT1, SYP, SDC1, PINK1, EIF3A, ARG1, HPGD, CYP7A1, FKBP1A, LMCD1, HSP90B1, TNFAIP3, TNFSF11, LDHA, TAP1, MTHFD2, MCM7, THRA, RPA3,
CSF1, ITGA3, H6PD, COL6A2, DSC2, ZFP36, PER1, NRF1, MAOB, PSAT1, MAP2K6, NPM1, CDKN2C, CBR1, MCAM, BAG1, KLF2, GSK3A, PRC1, SCN5A, JAK1, SNCA, PCK1, ATP1B1, MAD2L1,
ADA, PRLR, RHOA, DCT, MT-CO2, AQP1, CASP4, KRT19, ENO1, ADCY6, FCGR2B, TNFSF9, ADD3, CYP11A1, AQP3, FADD, LITAF, STAT6, SLC8A1, TEK, KRAS, IGFBP1, CPT2, LEPR, CXCL5,
GADD45B, STIP1, PDIA4, HSF1, GHR, MT2A, PFN1, IL1R1, DHFR, PALLD, BCL3, TXN, SERPINE2, TNNI3, ID1, NME1, PRKCZ, PDK4, CRH, SIRT1, FADS2, PPP1R12A, CCL7, COX5A, PRKACB,
ANGPTL4, B4GALT1, TANK, SLC12A3, ACACB, ECHS1, ADORA3, ELOVL6, KCNA5, ACOX1, FABP4, CSF1R, ATF5, SLC4A4, CSRP3, ADRA2A, CD55, ADRA1A, CD68, LGALS3, CDC6, BIK, VASP, PPM1A, INSIG1,
LYZ, DYNLL1, OLFML3, PDGFRA, PAFAH1B1, CALD1, RPS6KA1, IER5, UBL3, CEBPD, HSPA1B, DKK1, GDNF, PPP1R1B, PTK2B, NPHS2, ARG2, DNAJB9, KCNK1, TCF3, ME1, CYC1, PLSCR1, ADRA1D, SLC5A1,
DUT, CKS2, GSTT2, IRS2, LDHB, HSPH1, RASSF1, ACKR3, ADCY7, ABHD2, MFN2, HPCAL1, VASN, HLA-F, SLC40A1, PHGDH, GRN, NUSAP1, HADH, PTX3, AKAP12, CA2, ARRB2, NOTCH1, CCL11,
EMP2, ATP5PO, KCNK2, COL15A1, RACGAP1, ACTA1, CAPN1, UCHL1, AOC1, MT3, RHOB, FMO1, NFKBIZ, GSTA4, STAT5A, BIN1, FSCN1, ST13, PON1, ITGB2, GRK6, PLAUR, PIR, PTGES, NCOA3,
TRPC6, SERPING1, JAK2, BMP7, FKBP4, KLK3, FOSB, ACACA, EFHD2, ACE2, SRD5A1, MGLL, CTF1, MAP3K7, SLC15A1, SESN1, TLR2, BMP2, SLC11A2, NEDD9, KEAP1, PROC, CSNK2A1, HPN, CCN4,
OSBPL1A, TRIM63, EPCAM, GPAM, SQLE, PSEN1, MYL9, GAMT, SLC25A4, HTRA1, TF, PMAIP1, THRB, EGR2, PRDX2, IRF1, IFNA1, CCNL1, GAL, ABCC6, LIPC, LOX, ITGA2, MFGE8, RND1,
ITGAM, IGF2, SRXN1, TFAM, NELFA, S100A4, PDGFA, YWHAQ, SCT, NIBAN1, RELN, EMP1, MAP3K1, HSD3B2, MBNL1, GSTT1, WFDC2, GPAT3, CELF2, CES2, PLN, STAT2, GAD1, ADORA2A, TOP1,
TIMM13, TSC22D3, CHEK2, EIF4E, ATP7A, SREBF2, EIF5A, ERBB3, CBS, SIVA1, EPOR, PRKACA, GFRA1, KCTD12, COX17, BST2, SKP2, GPNMB, EP300, NR1H3, FGF1, YWHAE, SLCO2B1, CEACAM1, ALPL,
CYP19A1, SLC27A1, CAMK4, PRDX6, MCM2, CD40, IDH2, ECI1, IL13, CHRNA4, SOCS2, IL1R2, UGT2B17, DPYD, MCM6, ASPH, IFIT2, GSTA1, AURKA, ETS2, WNT5A, ACAT1, ALCAM, CLDN1, CSE1L,
RRAS, PKP2, DTYMK, PPL, ANKRD1, BACH1, FNDC4, IL6ST, GJB1, FEN1, PHLDA1, MAP4, GRINA, ARRB1, OXCT1, ARHGEF7, GUSB, PPP1CB, GRIN2B, CYB5A, AR, LTF, GABPA, LTBP2, PCCB,
MMP14, HSD3B1, PPP3CA, SLC31A1, IRF7, MMUT, DLD, NFATC3, ACSL5, SLC7A5, LCAT, ATP5F1B, MCM5, DUSP6, FBLN1, SRM, TMEM97, MMP16, TCF7, HDAC4, KPNA2, ALDH6A1, DHRS3, IGFBP6, CTH,
OAT, BUB1B, COL5A2, GRIA2, ACTG2, PGF, SFN, EIF5, GBP2, RASGRP1, IFI44, AK3, CD4, HNRNPDL, UQCRFS1, NDUFS5, PIM3, PC, PRKG1, NUCB2, HNF1A, CSK, SST, MSH6, PPIB,
NASP, AGRN, ABHD4, GSTM2, E2F3, PPP2CB, SOX4, IFIT1, CST3, PLTP, CAMK2B, CDT1, CPE, TSC2, FMO5, TXNIP, KLF9, TGFB3, GSTA3, ALG3, EIF2A, PTMS, ADAM17, MAPKAPK2, PSAP,
OGDH, TMSB10, LCK, SFTPB, SLC39A8, C1QA, ENC1, MGST1, UGCG, KIF2C, CYP24A1, NFATC4, CD81, PLPP2, BMAL1, DUSP10, MVP, IFI30, ARHGDIB, APLP2, BCL6, S100A10, LMNB1, SLC19A1, SELP,
TSHB, FMO4, HIPK2, KRT17, DBH, ZFP36L1, PTMA, SLC1A1, SORBS1, CXADR, SERINC3, INHA, HIGD1A, COL4A2, CDK5, MAP7, TUBA3C, IL2RA, H1-2, MXD1, RFC3, NR2F2, NUCLEOLIN, NTF3, KLF5,
ADAMTS1, CD86, LAMB1, ARL6IP5, KCNJ8, SRGN, TNFRSF1B, TAT, NUCKS1, ERP29, TAX1BP3, PML, KCNJ6, UCK2, SLPI, OCLN, SELE, GJB2, ABCC5, SLC23A2, ENDOG, SHMT1, HNRNPH1, MRC1, KPNB1,
CDCA8, RPL6, XPA, GUCY1A1, LIFR, IFRD1, AREG, FBXL3, MACF1, CLTB, ABCG1, HSPA2, DUSP5, LGALS1, ARPC4, PFKP, LIG1, KLHL24, RCAN1, CEL, SLCO2A1, TRAF6, KMT2A, PTPRD, F8,
HPSE, EZR, DGAT1, CADPS2, COX6A1, FLOT1, MYL1, IRF3, SLC12A1, DST, ACO1, SPON2, GAS1, CDC20, ACIN1, HCN4, FHL2, CDH2, ANPEP, UPP1, REL, A2M, GOT1, SESN2, TGFBR1,
NFIL3, FLNB, FAM171A1, RARA, CYP17A1, OXTR, TPD52, UMPS, SYN2, ATXN3, PGK1, ARNT, PKLR, GSTO1, RBP1, FGFR3, LAMC2, CD24, FMO2, MTF1, BUB1, CAMK2A, HTR2C, ERN1, BMP2K,
WAS, RUVBL2, DEPTOR, VCL, YWHAZ, SLC1A5, DUSP4, FGFR1, CD151, TNFRSF11A, PDK1, BAG3, CX3CL1, CCNE2, SLC16A1, XRCC3, CTSH, PTGIS, IGFBP7, ATP1A2, SOX17, PA2G4, MDK, ZEB1, POU5F1,
FTH1, HSD17B4, DNAJB4, NR4A2, PGD, CD52, BSCL2, ELOVL3, ADIPOR1, RFC1, IL6R, NT5E, PROM1, MAP1B, GRB10, LGALS3BP, PLK4, ALOX5AP, E2F8, RBL2, FGFR2, DMAC2L, SNX10, EIF2S2, TRIB2,
PSIP1, FABP5, PCOLCE, RSRP1, SEPHS2, NR2F1, RASSF7, IL15RA, SLC14A2, MED13L, DLST, AGER, KIF23, ISG15, AHCY, GNB1, TFF3, CPS1, PPAT, RORC, EIF4B, KIF20A, DHCR24, DDC, PON2,
ACP5, SELL, CDKN3, PLK1, CCNG2, UGT2B7, IGF2R, ROCK1, DNTT, TFDP1, KYNU, MYH10, ALPP, IFI35, ABHD1, SATB1, GLRX, ERRFI1, FANCG, DDR1, MYO5A, PKDCC, GCK, CTSS, TKT,
KRT5, CRABP2, DFFA, MX1, NEFL, SDS, ASL, SP3, SFXN1, FCGR2A, GZMA, RUNX3, JARID2, ZFPM1, KRT4, UQCRB, RBBP7, PTGDS, EFNA1, PTCH1, SMOX, EHHADH, WEE1, MOK, HDAC1,
DNAJA3, MXI1, RPS3A, KDELR3, DUSP8, CKS1B, TGM1, ACADL, ALOX15, TRIM28, BPTF, HES1, BHLHE40, SLC1A2, MAP2, IL23A, ADH1A, TFPI2, IL3, GCNT2, CRIP2, ERBB4, SPSB1, RPL23, ORM1,
ERCC1, SELENOP, HSD11B1, RAN, CD83, CDK2AP2, CD27, AMFR, PNMT, EFEMP2, PKN2, RBM17, NDUFS8, COX7A1, NFAT5, ID4, CDCA7, CCNC, EIF1, ETFB, NEDD4, GRIN1, GABRA1, HSD17B2, C1S,
CD9, ALAS2, COL11A1, NEDD4L, RUNX1, CES1, TTR, SLC31A2, PRDM2, MCCC2, FGD4, TIMM17A, NDUFS4, SLC9A3, GPC1, HNMT, RFC5, AGR2, KAT2B, HRK, DBN1, PPP2R1A, PTHLH, TPM3, CPT1B,
DNMT3B, AKR1B1, SLC10A1, ALOX5, COL6A1, F2RL1, GABRB3, ECE1, MAPK10, MYBL2, RO60, AIF1L, MRPL4, COMMD3, PLG, KRT7, FZD2, CHAF1A, CEBPG, BCAT1, ARHGDIA, SOCS1, RASD1, RBL1, ADAM10,
CPN1, LIMCH1, MAP3K12, ARHGEF2, NDUFA3, TENT5A, COLEC12, KLF13, EIF2S1, RXRA, BCL2A1, BHMT, HAVCR1, TGFBI, PF4, PHLDA3, RAMP2, PDLIM1, RETSAT, PGRMC1, HPCA, ID3, IL17A, NKAIN1, SERPINB1,
KRT13, NAB1, MLLT11, TYR, INSR, DBP, CENPA, MYLK, DCXR, HMBS, ISYNA1, BDH1, CD8A, CNN1, EIF4A2, SORL1, IDI1, PTTG1, EEF1A1, P4HB, FGF21, CYP3A7, LEF1, ATP2B1, TERT,
BGLAP, DAG1, YBX3, CPD, GALM, CTPS1, GPLD1, DDR2, RAB4A, ATG7, PCBP4, GDE1, PHYH, AXIN2, NOCT, CCT2, ATP6V1A, ENPP1, KL, TGM2, ECH1, MCM4, S100B, PMP22, PRKAA1,
PDYN, MSH2, MT-CO1, TDG, PSMB2, SHANK2, HNRNPAB, USP18, RANGAP1, SLC47A1, ACOX2, ANXA6, ANGPTL2, RRM2B, NUDT4, ARHGEF3, ATP6V1B2, COX6B1, LAMA5, ACSL1, WNT4, DNAJC3, MAP1A, AP2B1, MAGED1,
TOR1A, NDUFA1, C1QTNF4, YWHAB, PPIF, FUS, HSD17B10, CYP4B1, PRMT1, SLC6A2, SLC2A5, TGIF1, PLD1, ENO2, ABLIM1, SLC12A4, CD53, FOXP3, ARID5B, MYL2, TPMT, SLC26A4, GSPT1, MBD1, ZYX,
AKR1C3, ITGA5, MGST3, SLC27A2, BRAF, NES, CLDN4, RPSA, RPS19, GOLGA8A, MAST4, ACVR1B, FKBPL, TMC5, KLK8, SLC39A11, EIF1AX, RALGPS2, UBA52, SPTLC2, ACTR3, SLC15A2, PROS1, NREP, WT1,
ADORA1, LAMB3, MTUS1, AFP, PHB1, KITLG, SERPINI1, NOP56, KCNJ11, CDK5R1, NPPC, CD274, CLIP1, GAS5, PPM1B, PPP2R2A, ALG2, RARB, ATP6V1C1, UBA7, CD2AP, ORM2, TNFRSF10A, PSMA1, TNS1,
TOB1, SLC16A6, COQ8A, RBBP4, CFD, F5, RHOT2, KLHL9, THRSP, PSMB3, PCSK9, PROCR, CKAP2, BARD1, PBK, CCNF, SLC12A2, NID2, P2RX4, NANOG, DKK3, NOG, PDCD5, APRT, EI24,
SLC22A9, UGP2, CCR3, EFNB1, PLK2, UBE2J1, GALNT7, SLC39A7, COBL, TBL1X, KCND3, CDK6, RPS6, UBC, HDC, MYB, SLC1A3, EPHA2, SFRP2, SDF2L1, XPC, SMAD1, CLK1, MT1E, WARS1,
CCL20, XRCC6, PFN2, BBOX1, HCK, ADAM9, OLFM1, NFE2L1, SERTAD1, VAT1, GBP1, SDC4, ELK1, ENPP2, NTRK2, ATP6V1B1, CCL21, EPB41L2, LARP4B, CLCN4, RAB25, CTRL, PEX1, PSRC1, CYP27B1,
FOXA2, HTR7, HTR3A, CNR1, HOXA5, IFNAR2, NDUFV1, CAMKK2, HFE, HNRNPA1, GART, SKAP2, RIOK3, TRAF4, RHEB, CACYBP, NDUFV2, PPBP, STK17B, RANBP1, CCS, PSMB9, PSMB4, RSAD2, ELN,
CIDEA, EFNB2, SAA1, MAFF, HBB, APOA4, UGT1A7, PLIN2, CFB, TIPARP, DRD3, HSPA4, SERPINB9, ITGB7, RGS17, UQCRH, RHOU, RASGRF1, LGALS8, CA12, CNN2, ATG12, NEAT1, MN1, DNAJC9,
SNRPB, KDM4B, TUBB2A, AVPR1A, PUM1, PRPF18, RAD50, BCHE, HPS3, TFF1, AKR1C2, PTPN11, XRCC1, GSTZ1, IFNB1, HK2, MMP7, SELENBP1, RXRG, MAP2K4, PLK3, PTGER4, SOX9, PECR, FANCI,
NLRP3, STEAP4, SPRR1A, ARPC1B, CLDN7, ST3GAL1, EIF3K, HTR1A, MAPK4, BNIP2, TIMM23, CLIP4, GPM6B, TUBA1A, UGDH, MT1X, PDIA6, FGA, NHERF1, CD47, PCSK6, RIPK1, YWHAH, MKNK2, HSD17B12,
OGA, IFI27, GK, TPP1, DBF4, TPM2, UQCRC1, NDUFS1, CLDN5, THBS2, MASP1, NFIC, RND2, NDUFB7, FDPS, E2F6, SLC18A2, HAMP, GSTM5, PLCG1, HAL, ACTC1, KIF1B, AHNAK, S1PR1,
IFNGR1, SLC1A4, LHX2, KIF3A, PCYT1A, GALNT10, DIO2, ELK3, PDE3A, GGT1, GCAT, ASIC1, FOXC1, GRK5, QSOX1, PBX1, CLCN3, LASP1, IRAK2, IFITM3, NAB2, CDA, ELAVL1, UGT1A6, ALDH3A2,
NR5A2, HMOX2, AK4, IL33R, AKR1A1, NR6A1, HMGXB4, OSBPL10, FAM110C, PNLIPRP1, OPA1, MRPS18B, KCNK5, MATN2, PIK3C2A, LRIG1, NDUFB2, HMGN1, SLC28A2, GNAT1, TUBB4B, TBX21, LTBP4, BCKDHA, FRMD4B,
OPTN, STOM, PDHA1, SLC4A1, STAT5B, DDB2, SHMT2, SGMS1, KCNJ2, SLC22A12, DAP, BCL10, XRCC5, GPD2, FGF9, RTN4, NR1D1, KIT, TNFRSF12A, TSC22D1, SIGMAR1, KCNMA1, MMP10, MAP3K8, TUBB6,
MCM10, AZIN1, GLDC, CHI3L1, MRAS, SLC13A3, RRAS2, PCDH7, CCT5, MDH2, MAP3K6, TAGLN2, RPS27L, SEC31A, CDC45, MPST, GPM6A, NCOA2, PER2, KLF10, DNMT3A, SLC6A3, HLA-G, ADIPOR2, ATP10D,
GTF2A1, NT5C2, FABP7, MIR146A, CYB5R3, RGS3, NBN, COL12A1, ATP1B3, MSN, NME2, RAD23B, CHORDC1, SLC25A10, PYGL, TRH, IFIT3, DECR1, MTHFR, ENTPD1, PSMD8, KIF4A, MGAT2, ARL4C, TJP3,
HEXA, NCALD, TUFM, GAS2, TFF2, USP1, PTP4A1, ANP32A, PFKL, CDH13, TP53INP1, WSB1, SFTPC, FANCD2, LAMC1, FOXQ1, ZBTB20, BLM, ITGAV, HSPA4L, CDO1, PDE5A, ALDH1A2, HADHA, MYBPH,
SLC5A5, MAS1, KDM5A, CHD1, BRCA2, RIPOR2, PRMT7, HLA-DRA, TMEM47, CYP51A1, DPP4, FANCC, MRPL12, PARD3, EIF3C, IFI6, SARS1, NDUFA5, ST14, BMI1, PDK2, NPC2, SERPINB5, ANG, PIGA,
EIF4A1, AQP4, NEK2, C1QB, ITGB3, DNAJA1, RGS16, RORA, MB, TPD52L1, RFC4, EDN3, MYLIP, AHSG, SLC25A25, SMC4, ATP8B1, MX2, SELENOW, IVNS1ABP, CYP2S1, SLK, RNF126, CSTA, RUNX1T1,
MIS12, DDAH2, CD3D, ILKAP, GNAO1, INA, TRPV5, HINT1, COX7B, DENND2B, MCCC1, CHFR, CHN1, PDE8A, IDH3G, SNRNP25, QKI, TGIF2, RND3, ACSL3, OPRM1, ITGB6, CHKA, CDH11, DNAJB6,
KIF15, PSMC2, E2F2, SMC2, ABCG5, CUX1, COCH, SDHB, CSTF3, GABARAPL1, SPTBN1, CYP4A11, GLS, MAGEA6, VPS72, CYP26A1, TSPO, SERPINA1, HCLS1, FIS1, AK2, MELK, GAD2, ECHDC3, TNFAIP2,
CUL5, DOK4, EFNB3, DMD, RBP4, MAF, CYP27A1, CDC25B, AKR1B10, CPEB2, SOS1, HOPX, NOP58, SARDH, UBE2H, CCT7, TMEM144, IFITM2, RRBP1, MRPS33, HJURP, APOBEC3C, BTG3, TCF19, NQO2,
IDH3A, CXCL11, USP2, SLC38A2, FBN1, CTSK, DBI, SNAI1, FGF7, ACAT2, MRPL18, BUB3, SLC29A2, OS9, METRN, SYTL2, SH3BGRL3, AP2M1, FUBP1, CD28, SFRP1, ACADSB, CAMK2D, GTSE1, IL4R,
UBE2D2, SLC7A8, LAMP2, SGK2, DDX21, CACNA1D, ALDH4A1, SLC67A1, AKR1D1, TOPBP1, ZNF552, ABCC11, NT5M, NEFH, RRM1, HMMR, NEFM, ACTG1, CFL1, TRPV1, DCLK1, NOLC1, LUM, NINJ1, IRAK1,
ISG20, IL7, NCOA1, CCR2, ZNF148, EHMT2, SLC25A37, PACC1, RPA1, GLB1, APOM, ETV4, SMO, LIMA1, SYNJ2, TSPAN8, ETFDH, KCNA1, EPRS1, PYCARD, MRPL49, PITPNA, HSPB8, DGAT2, APLP1,
DDOST, CXCL3, RYBP, BACE2, PDE9A, RUNX2, PCBP1, HNF1B, LAT, CCL4, ITGB5, CLIC4, SNAI2, SHH, TCP1, POLA1, ALDH7A1, ADORA2B, ADCY5, ACY1, EFHD1, H4C3, SULF1, ATP5F1E, SCGB1A1,
BCR, UBE2B, RHOQ, IQGAP1, TYROBP, RCAN2, PSMB1, PEBP1, SULF2, PSMA2, NRAS, PFKFB3, PDSS1, NUDC, PLLP, ABL2, KLHL7, ATOSA, PKD1, CMTM6, TCF21, KANK1, TK2, CAMK1D, MFAP2,
EHD2, NDUFS2, PTPRA, MYH14, SLC45A3, RPN1, SEMA4A, SEMA4D, LYVE1, IFT81, FTL, PRPF6, DHX30, UGT1A8, HRH1, EIF2AK1, C1QTNF3, VGLL4, VGF, UBE2L6, ATP5PD, LRRFIP1, SCPEP1, TRPV6, NME4,
IMPDH2, KLF15, PPP1CA, PCK2, LPAR1, NCAPG, MALAT1, OSMR, PPARGC1B, DDX41, HLA-DQB1, KLK6, UQCR11, PPP5C, SDC3, NPDC1, CA4, PPP2R5C, TIFA, ACADVL, BACE1, ATAD2, CLIC1, RAPGEF4, CTTN,
ITIH4, PERP, CBLB, CDKN2D, ABCC9, HSDL2, VEGFC, NT5C1A, CFH, SCD5, HSD17B7, COL5A1, PAPSS2, SLC6A8, INHBB, TMEM204, LRRC47, GNG3, PKNOX2, RBM34, AMY1A, PNLIPRP2, RASA1, TUBA1B, GARS1,
MAPK13, MAP2K5, BMP1, TMT1A, UGT1A4, POLA2, SYK, GLI1, NR0B1, DDX17, GPSM2, EEF2, ATP5ME, SGK3, PRTN3, RNASET2, PSMD7, MR1, PKD2, MACROH2A1, PURA, FARS2, LGALS9, SLC44A4, EIF4G3,
PDLIM4, NECTIN2, NELL2, SMARCA5, ACP1, CDS1, AHCYL1, PNP, TACC3, LIPE, VIP, PLPP3, ACSS2, LRAT, DSP, RPA2, SLC7A7, DHRS2, NET1, MEF2A, HSPB6, PSMC3IP, ST3GAL5, TNNC1, PTH1R,
PRDX1, SLC7A11, AURKB, HBP1, GRIA3, BMP6, GMNN, CXCL14, H4C8, NDUFA13, RPIA, EPN2, CD3G, RBM5, FLI1, ATP1B2, PEMT, STK17A, COX7A2, TNFRSF14, HPRT1, SAP30, MRPL15, HOOK1, NIFK,
FER, TAF5L, KLRK1, SERPINA12, QTRT1, CCNT1, GDF3, BRMS1, FCER1G, GCHFR, TXN2, LY96, PDHB, AQP7, CACNA2D1, STK11, KRT14, ACAA1, FZD7, SMAD4, TPM4, PER3, CMBL, CCL8, PARK7,
CDK7, GSTK1, SLC25A5, STK39, HTRA2, CALM1, PSMB5, HK1, ATP5F1C, CDC37, RBM24, PCP4, GMDS, PAFAH1B3, CTNND2, PAIP1, TACC2, TRA2B, SP7, TNFSF13, NCF4, SRI, PTPRR, SEC63, PDX1,
NFKBIE, PFKM, OTC, ANK3, CSNK2A2, PSMC3, IFNGR2, DUSP2, HAO2, AKR1C1, HP, IDH1, ESR2, ABAT, ENO3, PHLDA2, PGAM1, HMGA1, RRAD, COX4I1, FOXF2, ISLR, RGS13, MAP4K5, USF1,
ELF2, SF3B3, SNRPE, MRPL2, STUB1, PI4KB, ADAT2, ALAD, PGR, ACTN1, CAV2, CSAD, MMP8, PIK3R3, SLC39A10, KIF22, IVD, BCAR3, GINS1, MYH9, SUCLG1, SSX2IP, FXR1, EPHA4, MYBBP1A,
REV3L, ABHD3, SDHC, JAM2, KHK, IRX3, CRYAA, SMURF2, EVL, PGAM2, CLOCK, DUSP3, PPIA, CHRNA3, DAB2, SULT2A1, GPD1, SHC1, SPC25, PDCD4, HNRNPL, C4B, DCK, NT5DC2, H19,
PSMB10, APLN, KANK3, P2RX2, TUBA8, PELO, COL5A3, UROD, ACAD9, EPHB2, KCNJ5, NDUFS3, CD70, LY6D, CDV3, GIP, LDB2, OGFR, TAGLN3, NUP93, PLSCR2, PDCD6, ABCA6, ABCA7, ITGB1BP1,
TPST2, SYBU, PTOV1, ACOT1, METTL1, TEX261, RET, BLVRB, CIRBP, EXO1, ACSL4, BOK, KCNN2, RAD51C, CTNNA1, PSMA5, HYOU1, DPYSL2, RAC2, GRPEL1, PRODH, BSG, ASPA, TP73, GDA,
PIM1, MIF, F7, NDRG2, XRCC4, AARS1, BAIAP2L1, MPZL1, BAG2, DDX6, ITIH2, ZFAND5, TNFRSF8, SFTPD, CHRNE, ELF1, RHOBTB3, RTKN, TAF9B, PXN, CNN3, SLCO1B3, PAK1, BGN, MRPS5,
TMEM156, AAMP, UBXN4, RING1, KRT6A, APBA3, HSPB2, POLE4, ACTR2, GTPBP1, NDUFA9, PLXNB1, WTAP, ARHGEF1, NDUFA10, STYX, MEF2C, TBX3, FGG, HOXA1, BAMBI, MED1, PDLIM7, CRYZ, STBD1,
TCF12, SLC20A2, KCNJ3, TAP2, ADAM19, CLMN, PPIC, WDR1, HDAC6, CDC14B, CENPM, FBXO9, SLBP, CPNE8, CXXC5, GNAI3, TOR3A, RAI14, PLA2G7, APOC3, ETS1, COL2A1, BCL2L2, ACLY, UGT1A3,
ROCK2, IHH, PTPN6, TDO2, SAA3P, ZFP36L2, FOXA1, RAD51AP1, OSR1, HNRNPM, ERO1B, HSPG2, ICMT, EYA2, RBP2, GMPPA, HLA-DRB5, SMURF1, NOL8, RNPS1, BYSL, BLMH, TLE2, ELOA, TRIM38,
SERPINB8, CRABP1, APEH, SLC25A30, DEK, MMP11, RAB20, DYNC1H1, CAPNS1, PSD3, RALGDS, ATP6AP2, SLC25A13, IRF8, HSP90AB1, CXCL16, FAM107A, FOXM1, ZFAND2A, PRDX3, CFI, AIF1, TNFAIP8, SORT1, ESPL1,
ZBTB16, TIA1, NUMBL, POLM, SOCS7, BIN3, ASB7, GNMT, CHAT, F12, S100A13, POLD4, BRD2, ARHGAP29, CAV3, TRIM24, STARD4, TRAF5, LYPLA1, ATP5MC3, PLP1, ANKRD10, PAX8, KRT23, NEXN,
MAPRE1, AACS, TARS1, PTPRE, CUL3, S1PR3, ST3GAL6, FGB, CD80, OGG1, KIFC1, CCL17, DRD4, POLD1, ATG5, SLC18A1, TRPM6, SH3GL3, SLCO4C1, CD5, IL27RA, ZCCHC24, SIPA1L1, CEBPZ, RAB8A,
MAP4K1, PBX3, CDK12, BCS1L, SLC25A12, RNMT, CABYR, ARHGAP10, RGN, CDC25C, BCLAF1, APOC1, CSNK1A1, ADK, ACTN4, AP1S1, EDN2, FOXP2, NEK6, PGM3, DBT, CENPU, S100A1, TIPIN, PDLIM2,
XAF1, PIGR, PAK2, MYO6, ARAF, RPL10A, PDE4A, MAP3K14, PSMA7, NCOR1, PDXK, KCNN4, PRSS8, TBXAS1, SHCBP1, ASF1B, SLC17A8, TEAD4, FGFR1OP2, NEDD8, NPTN, IRAG2, ASAP1, GNG4, ZKSCAN1,
APPBP2, COPG1, MBD3, RANBP2, CST7, GRSF1, SH3GL1, MIR20A, SPNS2, GIMAP5, NCBP2, SF3A2, CCR5, CTNNBL1, ITGA1, AADAT, ITSN1, SMAD6, FZD5, PRKAR1A, NDUFA7, CHGA, NUDT1, MERTK, PSMA6,
MAP1LC3A, ARHGAP18, DLK1, SLC41A2, PHIP, CTSC, FBP1, GABRB2, SPAG5, PRKAA2, PDZK1, PAICS, CLDN3, GRIA1, TACR1, ILF3, EMB, PLA2G12A, RASL11B, NAV2, EXOSC2, TIMM10B, TFDP2, SLC38A4, IL2RG,
FTCD, ARRDC2, TYRP1, P4HA2, SON, NRTN, CRY1, SUMO1, FAM107B, ITGAE, TSPAN13, RAPGEF3, PLCD4, MRPL13, OAZ2, AP3M1, EHF, TRIM27, SH3YL1, SPHK2, BIRC6, SOX13, RAB12, PPP1R9A, RCL1,
NETO2, SLC25A11, DHCR7, KIF5C, CD63, HADHB, CSRP1, SRSF1, NGFG, BNIP3L, SUPV3L1, PHKB, CTNNBIP1, XPO6, MED4, SRSF9, ATG2B, PCBP3, PAM, PSMA4, UBE2I, HHEX, EEF1A2, PLAA, DACT1,
TFAP2C, CLCA1, DDT, CDH3, FANCL, GNS, EPHA7, MRPL17, SKI, DCAF8, LARGE1, KLF3, ARHGAP24, CUX2, SLC30A10, PADI2, GIT2, STX2, SMARCD2, PARP9, GOSR1, PEX3, LRR1, CCR9, CYP26B1,
PVR, HMGA2, PRSS23, PTGER2, PTPRC, CYFIP2, SIAH2, PRKD3, CST6, CSF2RB, ATP5F1D, LAMP1, SLC19A2, FLNC, TOMM20, DPYSL3, KLKB1, HEPH, CACNA1A, LMO7, COX7C, BLNK, PNPLA3, ELOVL2, CYP8B1,
ALDOC, ALDH1B1, GPER1, SERPINF1, INSIG2, ADRA2B, PSMD13, MIR22HG, BCO1, MPZL2, CLPX, TAF9, NPEPPS, CTDSPL, RDH10, TLN1, MPP7, GTPBP4, PJA2, SNRPA1, TNK2, PRODH2, PPP1R15B, SLC25A19, IRF4,
RNF103, CARMIL1, GOLM1, GCA, KBTBD2, TTC17, MRPL11, IRGM, TMEM62, MRPL40, ALG9, TSN, HLA-DMA, FAM117A, GLRA1, CORIN, TMC6, HBS1L, TIMM17B, THUMPD1, ARF4, COG8, PRELID3B, WDR62, MRPS6,
FANCA, IL11, CREG1, SLC6A13, ADAM8, FRZB, DFFB, MMD, SET, NR4A3, STX3, PLPP1, PPP3R1, MEOX2, IDO1, NCAPD2, ALDH9A1, SLC39A14, CA3, SLC6A6, ZMAT3, PLA2G6, CDC34, SYNCRIP, LIN7A,
PRIM2, HSD17B11, HDAC3, CAVIN3, PRF1, IREB2, NAP1L1, MAPK11, CGA, TPX2, SLC25A20, CCPG1, RAD23A, RBBP8, ARF1, DLC1, FMO3, TP53BP2, HOTAIR, AIFM2, EEIG1, FLRT3, PARG, REEP3, CEP57,
SLC43A1, NR2C1, MFAP3, TFB1M, PHB2, PKMYT1, SEC23B, SUV39H1, YES1, SCARA5, IL12RB2, NKX2-1, SLC25A15, RERG, NAIP, COPE, RPS27A, OTUD1

Link: http://ctdbase.org/detail.go?type=disease&acc=MESH:D006333
